Disease: carbamoyl phosphate synthetase I deficiency disease
Species: Mus musculus
Database: Rat Genome Database disease ontology annotations
Description: A urea cycle disorder that involves accumulation of ammonia in the blood.
Identifier: DOID:9280
Synonyms: Carbamoyl Phosphate Synthase (Ammonia) Deficiency Disease; carbamoyl phosphate synthase 1 deficiency; carbamoyl phosphate synthase 1 deficiency disease; Carbamoyl Phosphate Synthase 1 Deficiency Disease (Ornithine Carbamoyl Phosphate Deficiency); CARBAMOYL-PHOSPHATE SYNTHASE I DEFICIENCY; Carbamoyl-Phosphate Synthase I Deficiency Disease (Ornithine Carbamoyl Phosphate Deficiency)
Parent terms: is a autosomal recessive disease; is a mitochondrial metabolism disease; is a urea cycle disorder
Evidence codes: IAGP association of genotype and phenotype; ISO sequence orthology

Genes annotated directly (2):
- Abca3 (ATP-binding cassette, sub-family A member 3): ISO from ClinVar PMID:24871971
- Cps1 (carbamoyl-phosphate synthetase 1): IAGP from MouseDO; ISO from OMIM; ISO from ClinVar PMID:10471838; 2 more
